# tungsten carbide

Organism: Homo sapiens
Source: Harmonizome dataset CTD Gene-Chemical Interactions
Set type: chemical
Association: gene-chemical associations by manual literature curation
Measurement: association by literature curation

Genes (10):
HIF1A RELA NFE2L2 JUN PDCD4 CAT MAPK3 MAPK1 TP53 HMOX1

Link: http://ctdbase.org/detail.go?type=chem&acc=C002802
